Organism: Rattus norvegicus
Source: Gene Ontology annotations
Aspect: biological process
Evidence codes: IEA electronic annotation; ISO sequence orthology

Genes annotated directly (1):
- Rbm4 (RNA binding motif protein 4): involved in, IEA; ISO

Further genes annotated to more specific terms (1):
Eif4ebp1

GO term: cap-independent translational initiation
The process where translation initiation recruits the 40S ribosomal subunits in a Cap and 5' end independent fashion before an AUG codon is encountered in an appropriate sequence context to initiate mRNA or circRNA translation.
Identifier: GO:0002190
Parent terms: is a cytoplasmic translational initiation
Child terms with annotated genes: cap-independent translational initiation of linear mRNA (2)
